Organism: Homo sapiens
Source: Harmonizome
Gene-phenotype associations extracted from published GWAS by automated text-mining

ASXL1, CBL, JAK2, SETBP1, TET2 (Isochromosomes)
ACE, F2RL3 (Heart Injuries)
KIT (Neoplasm Seeding)
ADRB1, ADRB2 (Shy-Drager Syndrome; OMIM mapping confirmed by DO. [LS]. (Human Disease Ontology, DOID_4752))
FLG (Ichthyosis Vulgaris; OMIM mapping confirmed by DO. [SN]. (Human Disease Ontology, DOID_1702))
BMP7, INSL3, TGFBR3, TSPYL1 (Gonadal Dysgenesis; A hypogonadism that is characterized by a progressive loss of germ cells on the developing gonads of an embryo. (Human Disease Ontology, DOID_14447))
COMT, DRD2, DRD4, HTR1A, SLC6A3, ZNF804A (Theory of Mind)
GABRA3 (Thyroid Crisis)
MTHFR, TP53 (Lymphoma, Large-Cell)
KCNE1, KCNE2, KCNH2, KCNQ1, SCN5A (Channelopathies)
ABCC11 (Sweat Gland Diseases)
TPMT (Skin Diseases, Vesiculobullous)
HLA-DQB1 (Pemphigoid, Benign Mucous Membrane)
GBA1, TNFRSF1A (Hypergammaglobulinemia; An increased level of gamma globulin (immunoglobulin) in the blood. (Human Phenotype Ontology, HP_0010702))
HLA-A, HLA-B, HLA-C, HLA-DQA1, HLA-DQB1 (Skin Diseases, Metabolic)
CFTR (Maxillary Sinusitis; A sinusitis which involves infection of maxillary sinuses that causes pain or pressure over the cheeks just below the eyes, tooth ache, and headache. (Human Disease Ontology, DOID_2051))
FGFR1, FGFR2, FGFR3, TWIST1 (Craniofacial Dysostosis; A craniosynostosis that involves premature fusion of certain skull bones. This early fusion prevents the skull from growing normally and affects the shape of the head and face. The disease is associated with mutations in the FGFR2 gene. (Human Disease Ontology, DOID_2339))
IL1B, IL1R1, TNF (Thyroiditis, Subacute)
ADIPOQ, COL3A1, HNF4A (Fetal Macrosomia; The term large for gestational age applies to babies whose birth weight lies above the 90th percentile for that gestational age. (Human Phenotype Ontology, HP_0001520))
GNPTAB, MCOLN1 (Mucolipidoses)
NAT1, NAT2 (Jaw Abnormalities; any structural anomaly of the bony framework of the mouth where the teeth are held (Mammalian Phenotype Ontology, MP_0000454))
DAOA (Schizophrenia, Childhood)
ALOX5AP, CYP3A4 (Embolism, Cholesterol)
ADRB2, CYSLTR1, IL13, LTC4S (Asthma, Exercise-Induced)
GHRHR (Genu Valgum; The legs angle inward, such that the knees are close together and the ankles far apart. (Human Phenotype Ontology, HP_0002857))
TGFB1 (Osteoradionecrosis)
ACE, FBN1, HLA-DQB1, HLA-DRB1, MBL2 (Aortic Valve Insufficiency; An aortic valve disease that is characterized by leaking of the aortic valve of the heart causes blood to flow in the reverse direction during ventricular diastole, from the aorta into the left ventricle. (Human Disease Ontology, DOID_57))
CALCR, CYP2C8, FCGR2A, IL1A, IL1B (Mandibular Diseases)
GSTM1, GSTT1, HLA-DRB1, HLA-DRB3, HLA-DRB4, MTHFR (Leukemia, Lymphocytic, Acute, L2)
ALAD (Ulnar Neuropathies)

Collection: HuGE Navigator Gene-Phenotype Associations
